Organism: Homo sapiens
Source: Enrichr library Jensen DISEASES (part 2 of 4)
Set type: genes associated with a disease
Resource: http://diseases.jensenlab.org/

Genes, continued:
ELFN2, ELK1, ELK3, ELK4, ELL, ELL2, ELL3, ELMO1, ELMO2, ELMOD1, ELMOD3, ELN, ELOA2, ELOA3P, ELOC, ELOVL1, ELOVL2, ELOVL4, ELP1, ELP2, ELP4, ELP5, EMB, EMC1, EMC2,
EME1, EMID1, EMILIN1, EMILIN2, EMILIN3, EML1, EML2, EML3, EML4, EML5, EML6, EMSY, ENAH, ENAM, ENC1, ENDOD1, ENDOU, ENGASE, ENKUR, ENO2, ENOPH1, ENOSF1, ENOX1, ENOX2, ENPEP,
ENPP1, ENPP2, ENPP3, ENPP4, ENPP5, ENPP6, ENPP7, ENTHD1, ENTPD4, ENTPD6, ENTPD7, ENTPD8, ENTREP1, ENTREP3, EOGT, EOMES, EP300, EP400, EPAS1, EPB41, EPB41L1, EPB41L2, EPB41L3, EPB41L4A, EPB41L4B,
EPB41L5, EPB42, EPC1, EPC2, EPDR1, EPG5, EPHA1, EPHA2, EPHA3, EPHA4, EPHA5, EPHA6, EPHA8, EPHB1, EPHB2, EPHB3, EPHB4, EPHB6, EPHX1, EPHX2, EPM2A, EPM2AIP1, EPN1, EPN2, EPN3,
EPPK1, EPRS1, EPS15, EPS15L1, EPS8, EPS8L1, EPS8L2, EPS8L3, EPSTI1, EPX, EPYC, ERAL1, ERAP1, ERAP2, ERAS, ERBB2, ERBB3, ERBB4, ERC1, ERC2, ERCC1, ERCC2, ERCC3, ERCC4, ERCC5,
ERCC6, ERCC6L, ERCC6L2, ERCC8, ERF, ERG, ERI2, ERICH1, ERICH3, ERICH5, ERICH6, ERICH6B, ERMAP, ERMN, ERMP1, ERN1, ERN2, ERO1A, ERO1B, ERP27, ERP44, ERRFI1, ERVFRD-1, ESCO1, ESCO2,
ESF1, ESPL1, ESPN, ESPNL, ESR1, ESR2, ESRP1, ESRP2, ESRRA, ESRRB, ESRRG, ESS2, ESX1, ESYT1, ESYT2, ESYT3, ETAA1, ETF1, ETFDH, ETNK1, ETNPPL, ETS1, ETS2, ETV1, ETV3,
ETV3L, ETV5, ETV6, EVA1A, EVC, EVC2, EVI5, EVL, EVPL, EVX2, EWSR1, EXD1, EXD2, EXD3, EXOC1, EXOC2, EXOC3, EXOC3L1, EXOC3L2, EXOC3L4, EXOC4, EXOC5, EXOC6, EXOC6B, EXOC7,
EXOC8, EXOSC10, EXOSC9, EXPH5, EXT1, EXT2, EXTL1, EXTL2, EXTL3, EYA1, EYA2, EYA3, EYA4, EYS, EZH1, EZH2, EZR, F10, F11, F11R, F12, F13A1, F13B, F2, F2R,
F2RL1, F2RL2, F5, F8, F9, FAAH, FAAH2, FABP1, FABP6, FADS2, FADS3, FADS6, FAF1, FAF2, FAIM2, FAM107B, FAM110B, FAM111A, FAM111B, FAM114A1, FAM117A, FAM117B, FAM120A, FAM120B, FAM120C,
FAM124A, FAM124B, FAM131B, FAM133A, FAM135A, FAM135B, FAM13A, FAM13B, FAM13C, FAM149A, FAM161A, FAM161B, FAM162B, FAM163A, FAM169A, FAM170A, FAM170B, FAM171A1, FAM171B, FAM181A, FAM184A, FAM186A, FAM186B, FAM193A, FAM194C,
FAM199X, FAM204A, FAM20B, FAM20C, FAM217A, FAM217B, FAM221B, FAM222B, FAM227B, FAM234A, FAM234B, FAM47A, FAM47B, FAM47C, FAM50A, FAM50B, FAM78B, FAM81A, FAM81B, FAM90A1, FAM91A1, FAM9A, FAM9B, FAN1, FANCA,
FANCB, FANCC, FANCD2, FANCE, FANCF, FANCG, FANCI, FANCM, FAP, FAR1, FAR2, FARP1, FARP2, FARS2, FARSA, FARSB, FASLG, FASN, FASTKD1, FASTKD2, FASTKD3, FASTKD5, FAT1, FAT2, FAT3,
FAT4, FAXC, FAXDC2, FBF1, FBH1, FBL, FBLN1, FBLN2, FBLN5, FBLN7, FBN1, FBN2, FBN3, FBRSL1, FBXL13, FBXL16, FBXL18, FBXL19, FBXL2, FBXL20, FBXL3, FBXL4, FBXL5, FBXL7, FBXO11,
FBXO15, FBXO21, FBXO22, FBXO24, FBXO27, FBXO28, FBXO3, FBXO30, FBXO31, FBXO32, FBXO34, FBXO38, FBXO39, FBXO4, FBXO40, FBXO42, FBXO43, FBXO46, FBXO47, FBXO5, FBXO7, FBXO8, FBXO9, FBXW10, FBXW10B,
FBXW11, FBXW12, FBXW5, FBXW7, FBXW8, FCAR, FCER2, FCGBP, FCGR2A, FCGR3A, FCHO1, FCHO2, FCHSD1, FCHSD2, FCMR, FCN1, FCN2, FCRL1, FCRL2, FCRL3, FCRL4, FCRL5, FCRLA, FCRLB, FCSK,
FDFT1, FECH, FEM1B, FEM1C, FER, FER1L6, FERD3L, FERMT1, FERMT2, FERMT3, FERRY3, FES, FEZ1, FEZ2, FEZF1, FEZF2, FFAR2, FFAR3, FGA, FGB, FGD1, FGD2, FGD4, FGD5, FGD6,
FGF12, FGF13, FGF14, FGF23, FGF5, FGF6, FGF8, FGFR1, FGFR1OP2, FGFR2, FGFR3, FGFR4, FGG, FGGY, FH, FHAD1, FHDC1, FHIP1B, FHIP2A, FHL5, FHOD1, FHOD3, FIBP, FIG4, FIGN,
FIGNL1, FILIP1, FILIP1L, FIP1L1, FIRRM, FITM1, FIZ1, FKBP10, FKBP14, FKBP15, FKBP4, FKBP5, FKBP8, FKBP9, FKBPL, FKTN, FLACC1, FLAD1, FLCN, FLG, FLG2, FLI1, FLII, FLNA, FLNB,
FLNC, FLRT1, FLRT2, FLRT3, FLT1, FLT3, FLT4, FLVCR2, FMN1, FMN2, FMNL1, FMNL2, FMNL3, FMO1, FMO2, FMO3, FMO4, FMO5, FMOD, FMR1, FMR1NB, FN1, FN3KRP, FNBP1, FNBP1L,
FNBP4, FNDC1, FNDC3A, FNDC3B, FNDC7, FNIP1, FNIP2, FNTA, FNTB, FOCAD, FOLH1, FOLR1, FOSL2, FOXA1, FOXA2, FOXB2, FOXC2, FOXD4L1, FOXG1, FOXJ2, FOXJ3, FOXK1, FOXK2, FOXL1, FOXM1,
FOXN1, FOXN2, FOXN3, FOXN4, FOXO1, FOXO3, FOXO4, FOXP2, FOXP4, FOXR1, FOXR2, FOXRED2, FPGS, FPGT, FPR1, FPR2, FPR3, FRA10AC1, FRAS1, FREM1, FREM2, FRG1, FRG1BP, FRG2B, FRK,
FRMD1, FRMD3, FRMD4A, FRMD5, FRMD6, FRMD7, FRMPD1, FRMPD2, FRMPD3, FRMPD4, FRRS1, FRS2, FRS3, FRY, FRYL, FRZB, FSCB, FSCN3, FSD1, FSHR, FSIP1, FSIP2, FST, FSTL4, FSTL5,
FTCD, FTHL17, FTMT, FTO, FTSJ3, FUBP1, FUBP3, FUCA2, FURIN, FUS, FUT1, FUT3, FUT6, FUT8, FUT9, FXR1, FXR2, FXYD5, FYB1, FYB2, FYCO1, FYN, FYTTD1, FZD1, FZD10,
FZD2, FZD3, FZD4, FZD6, FZD7, FZD9, FZR1, G2E3, G3BP1, G3BP2, G6PC1, G6PC2, G6PC3, G6PD, GAA, GAB1, GAB2, GAB3, GAB4, GABBR1, GABBR2, GABPA, GABPB1, GABPB2, GABRA1,
GABRA2, GABRA3, GABRA4, GABRA5, GABRA6, GABRB1, GABRB2, GABRB3, GABRE, GABRG1, GABRG2, GABRG3, GABRP, GABRQ, GABRR1, GAD1, GAD2, GAK, GAL3ST1, GAL3ST3, GAL3ST4, GALC, GALK2, GALNS, GALNT1,
GALNT10, GALNT11, GALNT12, GALNT13, GALNT14, GALNT15, GALNT16, GALNT17, GALNT2, GALNT3, GALNT4, GALNT5, GALNT6, GALNT7, GALNT8, GALNT9, GALNTL5, GALNTL6, GALR1, GALT, GAN, GANAB, GAP43, GAPDHS, GAPVD1,
GAREM1, GARIN1B, GARIN3, GARIN4, GARIN5B, GARIN6, GARNL3, GARRE1, GARS1, GART, GAS2, GAS2L3, GAS7, GASK1B, GATA1, GATA2, GATA3, GATA6, GATAD2A, GATAD2B, GATB, GATM, GBA1, GBA2, GBE1,
GBF1, GBP1, GBP2, GBP3, GBP4, GBP5, GBP6, GBP7, GBX1, GC, GCC1, GCC2, GCDH, GCFC2, GCG, GCK, GCKR, GCLC, GCM1, GCM2, GCN1, GCNA, GCNT1, GCNT2, GCNT3,
GCNT4, GCOM1, GDA, GDAP1L1, GDAP2, GDE1, GDF11, GDF2, GDF3, GDF5, GDF5-AS1, GDF6, GDF9, GDPD2, GDPD5, GEM, GEMIN4, GEMIN5, GEN1, GET3, GFI1, GFI1B, GFM1, GFOD1, GFOD2,
GFPT1, GFPT2, GFRA1, GFRA3, GFRAL, GGA1, GGA2, GGA3, GGCT, GGCX, GGH, GGN, GGNBP2, GGPS1, GGT1, GGT5, GGT7, GGTLC1, GH1, GH2, GHDC, GHITM, GHR, GHRHR, GHSR,
GIGYF1, GIGYF2, GIMAP1, GIMAP2, GIMAP5, GIMAP6, GIMAP7, GIMAP8, GIN1, GINS1, GIPC2, GIPC3, GIPR, GIT1, GIT2, GJA1, GJA10, GJA4, GJA5, GJA8, GJA9, GJB3, GJB4, GJB6, GJC1,
GJD2, GJD4, GK, GK2, GK5, GKAP1, GLA, GLB1, GLB1L, GLB1L2, GLB1L3, GLCCI1, GLCE, GLDC, GLDN, GLE1, GLG1, GLI1, GLI2, GLI3, GLIPR1, GLIPR1L2, GLIS1, GLIS3, GLP1R,
GLP2R, GLRA1, GLRA2, GLRA3, GLRA4, GLRB, GLRX3, GLS, GLS2, GLT1D1, GLT6D1, GLT8D1, GLT8D2, GLUD1, GLUD2, GLUL, GLYAT, GLYATL1, GLYATL2, GLYCTK, GLYR1, GMCL1, GMEB2, GMFB, GMIP,
GMPPA, GMPR, GMPS, GNA13, GNA14, GNA15, GNAI1, GNAI3, GNAL, GNAO1, GNAQ, GNAS, GNAT1, GNAT2, GNAZ, GNB1L, GNB4, GNB5, GNE, GNL1, GNL2, GNL3, GNL3L, GNPAT, GNPTAB,
GNRHR, GNS, GOLGA1, GOLGA2, GOLGA3, GOLGA4, GOLGA5, GOLGA6L2, GOLGB1, GOLIM4, GOLM1, GOLM2, GOLPH3, GON4L, GOPC, GORAB, GORASP1, GORASP2, GOSR1, GOT1, GOT2, GP1BA, GP2, GP5, GPA33,
GPAA1, GPALPP1, GPAM, GPAT3, GPAT4, GPATCH1, GPATCH2, GPATCH2L, GPATCH3, GPATCH8, GPBP1, GPBP1L1, GPC2, GPC3, GPC4, GPC5, GPC6, GPCPD1, GPD2, GPHN, GPI, GPKOW, GPLD1, GPM6A, GPNMB,
GPR101, GPR108, GPR119, GPR12, GPR132, GPR135, GPR137, GPR137B, GPR139, GPR141, GPR142, GPR148, GPR149, GPR15, GPR152, GPR153, GPR155, GPR156, GPR158, GPR161, GPR162, GPR17, GPR171, GPR173, GPR174,
GPR176, GPR179, GPR18, GPR183, GPR19, GPR20, GPR26, GPR27, GPR31, GPR32, GPR34, GPR35, GPR37, GPR37L1, GPR39, GPR4, GPR45, GPR50, GPR55, GPR6, GPR61, GPR63, GPR65, GPR75, GPR78,
GPR83, GPR84, GPR85, GPR87, GPRASP1, GPRASP2, GPRASP3, GPRC5A, GPRC5C, GPRC6A, GPRIN1, GPRIN2, GPRIN3, GPS1, GPS2, GPSM1, GPSM2, GPT2, GPX5, GPX6, GRAMD1B, GRAMD1C, GRAMD2A, GRAMD4, GRAP2,
GRB10, GRB14, GRB7, GREB1, GREB1L, GRHL1, GRHL2, GRHL3, GRHPR, GRIA1, GRIA2, GRIA3, GRIA4, GRID1, GRID2, GRIK1, GRIK2, GRIK3, GRIK4, GRIK5, GRIN1, GRIN2A, GRIN2B, GRIN2C, GRIN2D,
GRIN3A, GRIN3B, GRIP1, GRIPAP1, GRK1, GRK2, GRK3, GRK4, GRK5, GRK6, GRK7, GRM1, GRM2, GRM3, GRM4, GRM5, GRM6, GRM7, GRM8, GRN, GRPR, GRTP1, GRWD1, GRXCR1, GSAP,
GSDMB, GSDMC, GSDME, GSE1, GSG1, GSG1L, GSK3A, GSK3B, GSN, GSPT2, GSR, GSTCD, GSTM4, GSTM5, GSTZ1, GTF2B, GTF2E1, GTF2E2, GTF2F1, GTF2F2, GTF2H1, GTF2H4, GTF2I, GTF2IRD1, GTF3C1,
GTF3C2, GTF3C3, GTF3C4, GTF3C5, GTPBP1, GTPBP10, GTPBP2, GTPBP3, GTPBP4, GUCA1C, GUCY1A1, GUCY1A2, GUCY1B1, GUCY2C, GUCY2D, GUCY2F, GUF1, GULP1, GUSB, GXYLT1, GXYLT2, GYG2, GYS1, GYS2, GZF1,
GZMA, H1-1, H1-2, H1-4, H1-5, H1-6, H1-7, H2AC1, H2AC15, H2AC17, H2AC20, H2BC1, H2BC14, H2BC17, H2BC18, H2BC21, H2BC4, H2BC5, H2BC8, H2BC9, H2BW1, H3C11, H3C2, H3C3, H3C4,
H4C2, H4C4, H6PD, HABP2, HACD1, HACE1, HACL2, HADHA, HADHB, HAL, HAO1, HAO2, HAP1, HAPLN1, HARS1, HARS2, HAS1, HAS2, HAS3, HASPIN, HAUS3, HAUS4, HAUS5, HAUS6, HAVCR1,
HAVCR2, HBB, HBP1, HBS1L, HCFC1, HCFC2, HCK, HCLS1, HCN1, HCN2, HCN3, HCN4, HCRTR2, HDAC1, HDAC10, HDAC11, HDAC2, HDAC4, HDAC5, HDAC6, HDAC9, HDC, HDGFL2, HDHD5, HDLBP,
HDX, HEATR1, HEATR3, HEATR4, HEATR5A, HEATR5B, HEATR6, HEATR9, HECA, HECTD1, HECTD2, HECTD3, HECTD4, HECW1, HECW2, HEG1, HELB, HELLS, HELQ, HELT, HELZ, HELZ2, HEMGN, HEPACAM, HEPACAM2,
HEPH, HEPHL1, HERC1, HERC3, HERC4, HERC6, HERPUD1, HERPUD2, HEXA, HEXD, HEY1, HEY2, HFE, HFM1, HGD, HGF, HGFAC, HGS, HGSNAT, HHAT, HHATL, HHIP, HHIPL1, HHIPL2, HHLA2,
HIC2, HID1, HIF1A, HIF1AN, HIF3A, HINFP, HIP1, HIP1R, HIPK1, HIPK2, HIPK3, HIPK4, HIRA, HIRIP3, HIVEP1, HIVEP2, HIVEP3, HJURP, HJV, HK1, HK2, HK3, HKDC1, HLA-A, HLA-C,
HLA-DOB, HLA-DQA1, HLA-DQA2, HLA-DRA, HLA-G, HLCS, HLF, HLTF, HLX, HM13, HMBOX1, HMBS, HMCN1, HMG20A, HMGCL, HMGCLL1, HMGCR, HMGCS1, HMGCS2, HMGXB4, HMMR, HMOX1, HNF1A, HNF1B, HNF4A,
HNMT, HNRNPA1, HNRNPA2B1, HNRNPA3, HNRNPC, HNRNPCL1, HNRNPDL, HNRNPF, HNRNPH1, HNRNPK, HNRNPL, HNRNPM, HNRNPR, HNRNPU, HNRNPUL1, HNRNPUL2, HOMER1, HOMEZ, HOOK1, HOOK2, HOOK3, HORMAD1, HOXA1, HOXA10, HOXA2,
HOXA3, HOXA7, HOXB3, HOXC10, HOXC4, HOXC6, HOXC9, HOXD10, HOXD3, HOXD4, HOXD9, HP1BP3, HPF1, HPR, HPS1, HPS3, HPS4, HPS5, HPS6, HPSE, HPSE2, HR, HRAS, HRC, HRG,
HRH1, HRH2, HRH4, HRNR, HROB, HS1BP3, HS2ST1, HS3ST2, HS3ST4, HS3ST5, HS6ST1, HS6ST2, HS6ST3, HSD17B12, HSD17B2, HSD17B3, HSD17B4, HSD3B1, HSD3B2, HSD3B7, HSDL2, HSF1, HSP90AA1, HSP90AB1, HSP90B1,
HSPA12B, HSPA14, HSPA1L, HSPA2, HSPA4, HSPA4L, HSPA5, HSPA6, HSPA8, HSPA9, HSPB2, HSPBAP1, HSPBP1, HSPD1, HSPG2, HSPH1, HTATIP2, HTATSF1, HTR1A, HTR1B, HTR1E, HTR1F, HTR2A, HTR2B, HTR2C,
HTR3A, HTR3C, HTR3D, HTR3E, HTR4, HTR5A, HTR6, HTR7, HTRA1, HTRA2, HTRA3, HTT, HUNK, HUS1, HUWE1, HYAL1, HYAL2, HYAL3, HYAL4, HYCC1, HYCC2, HYDIN, HYOU1, I6L893, IARS1,
IARS2, IBSP, IBTK, ICA1, ICA1L, ICAM1, ICAM5, ICE1, ICE2, IDE, IDH1, IDH2, IDH3A, IDH3B, IDH3G, IDO1, IDO2, IDS, IDUA, IFI16, IFI44, IFI44L, IFIH1, IFIT1, IFIT2,
IFIT3, IFITM3, IFNA10, IFNA14, IFNA4, IFNAR1, IFNAR2, IFNB1, IFNGR1, IFNLR1, IFRD1, IFRD2, IFT122, IFT140, IFT172, IFT38, IFT52, IFT54, IFT56, IFT57, IFT70A, IFT70B, IFT74, IFT80, IFT81,
IFT88, IGBP1, IGDCC3, IGDCC4, IGF1R, IGF2BP1, IGF2BP2, IGF2BP3, IGF2R, IGFBP3, IGFN1, IGHMBP2, IGLON5, IGSF1, IGSF10, IGSF11, IGSF21, IGSF22, IGSF3, IGSF5, IGSF8, IGSF9, IGSF9B, IHH, IHO1,
IK, IKBIP, IKBKB, IKBKE, IKZF2, IKZF3, IL10RB, IL11RA, IL12RB1, IL12RB2, IL13RA1, IL13RA2, IL16, IL17F, IL17RA, IL17RC, IL17RD, IL18R1, IL18RAP, IL1B, IL1R1, IL1R2, IL1RAP, IL1RAPL1, IL1RAPL2,
IL20RA, IL21, IL21R, IL22, IL22RA1, IL23R, IL27RA, IL2RA, IL2RB, IL2RG, IL31RA, IL33, IL33R, IL36R, IL37, IL3RA, IL4I1, IL4R, IL5RA, IL6R, IL6ST, IL7R, IL9R, ILDR1, ILDR2,
ILF3, ILKAP, ILRUN, IMMP2L, IMMT, IMP4, IMPDH1, IMPDH2, IMPG1, IMPG2, INA, INAVA, INCENP, INF2, ING1, ING3, INHBA, INHBB, INMT, INO80, INO80D, INPP1, INPP4A, INPP5A, INPP5B,
INPP5D, INPP5F, INPP5J, INPP5K, INPPL1, INSC, INSIG1, INSL6, INSM2, INSR, INSRR, INSYN1, INSYN2A, INTS1, INTS10, INTS12, INTS13, INTS2, INTS3, INTS4, INTS5, INTS6, INTS6L, INTS7, INTS8,
INTS9, INTU, INVS, IP6K1, IP6K2, IP6K3, IPO11, IPO13, IPO4, IPO5, IPO7, IPO8, IPO9, IPPK, IQCB1, IQCC, IQCE, IQCF1, IQCH, IQCJ, IQCJ-SCHIP1, IQCK, IQCN, IQGAP1, IQGAP2,
IQGAP3, IQSEC1, IQSEC2, IQSEC3, IQUB, IRAG1, IRAG2, IRAK1, IRAK1BP1, IRAK2, IRAK3, IRAK4, IREB2, IRF2, IRF2BP2, IRF2BPL, IRF3, IRF6, IRF8, IRF9, IRGC, IRS1, IRS2, IRS4, IRX1,
IRX3, IRX5, IRX6, ISL1, ISLR, ISLR2, ISM2, ISX, ISY1, ITCH, ITFG1, ITFG2, ITGA1, ITGA10, ITGA11, ITGA2, ITGA2B, ITGA3, ITGA4, ITGA5, ITGA6, ITGA7, ITGA8, ITGA9, ITGAD,
ITGAE, ITGAL, ITGAM, ITGAV, ITGAX, ITGB1, ITGB2, ITGB3, ITGB4, ITGB5, ITGB6, ITGB7, ITGB8, ITGBL1, ITIH1, ITIH2, ITIH3, ITIH4, ITIH5, ITIH6, ITK, ITLN1, ITLN2, ITPKB, ITPKC,
ITPR1, ITPR2, ITPR3, ITPRID1, ITPRID2, ITPRIP, ITPRIPL1, ITSN1, ITSN2, IVD, IVL, IVNS1ABP, IWS1, IYD, IZUMO1, JADE1, JADE2, JADE3, JAG1, JAG2, JAK1, JAK2, JAK3, JAKMIP1, JAKMIP2,
JAKMIP3, JAM2, JAM3, JAML, JARID2, JCAD, JHY, JMJD1C, JMJD6, JMJD7-PLA2G4B, JMY, JPH1, JPH2, JPH3, JRKL, JUN, JUP, KALRN, KANK1, KANK2, KANK3, KANK4, KANSL1, KANSL1L, KANSL2,
KANSL3, KARS1, KASH5, KAT14, KAT2A, KAT2B, KAT5, KAT6A, KAT6B, KAT7, KAT8, KATNA1, KATNAL1, KATNAL2, KATNIP, KAZN, KBTBD12, KBTBD2, KBTBD3, KBTBD4, KBTBD6, KBTBD7, KBTBD8, KCMF1, KCNA1,
KCNA10, KCNA2, KCNA3, KCNA4, KCNA5, KCNA6, KCNA7, KCNAB1, KCNAB2, KCNB1, KCNB2, KCNC1, KCNC2, KCNC3, KCNC4, KCND1, KCND2, KCND3, KCNE4, KCNF1, KCNG1, KCNG2, KCNG4, KCNH1, KCNH2,
KCNH3, KCNH4, KCNH5, KCNH6, KCNH7, KCNH8, KCNIP1, KCNIP2, KCNIP3, KCNJ1, KCNJ10, KCNJ11, KCNJ12, KCNJ15, KCNJ16, KCNJ2, KCNJ3, KCNJ4, KCNJ5, KCNJ6, KCNJ8, KCNJ9, KCNK10, KCNK15, KCNK17,
KCNK18, KCNK2, KCNK3, KCNK5, KCNK6, KCNK9, KCNMA1, KCNMB2, KCNMB4, KCNN2, KCNN3, KCNQ1, KCNQ2, KCNQ3, KCNQ4, KCNQ5, KCNRG, KCNS2, KCNS3, KCNT1, KCNT2, KCNU1, KCNV1, KCNV2, KCTD1,
KCTD10, KCTD16, KCTD18, KCTD19, KCTD20, KCTD21, KCTD3, KCTD7, KCTD8, KDF1, KDM1A, KDM1B, KDM2A, KDM2B, KDM3A, KDM3B, KDM4A, KDM4B, KDM4C, KDM4D, KDM5A, KDM5B, KDM5C, KDM5D, KDM6A,
KDM7A, KDR, KEAP1, KEL, KERA, KHDC3L, KHDC4, KHDRBS1, KHDRBS2, KHDRBS3, KHK, KHNYN, KIAA0232, KIAA0319, KIAA0319L, KIAA0408, KIAA0513, KIAA0586, KIAA0753, KIAA0825, KIAA0930, KIAA1210, KIAA1217, KIAA1549, KIAA1549L,
KIAA1586, KIAA1614, KIAA1671, KIAA1755, KIAA1958, KIDINS220, KIF11, KIF12, KIF13A, KIF13B, KIF14, KIF15, KIF16B, KIF17, KIF18A, KIF18B, KIF19, KIF1A, KIF1B, KIF1C, KIF20A, KIF20B, KIF21A, KIF21B, KIF23,
KIF24, KIF25, KIF26A, KIF26B, KIF27, KIF2A, KIF2B, KIF2C, KIF3A, KIF3B, KIF3C, KIF4A, KIF4B, KIF5A, KIF5B, KIF5C, KIF6, KIF7, KIF9, KIFAP3, KIFBP, KIFC1, KIFC2, KIFC3, KIN,
KIR2DL1, KIR3DL1, KIR3DL2, KIR3DL3, KIR3DX1, KIRREL1, KIRREL2, KIT, KL, KLB, KLC1, KLC2, KLC3, KLC4, KLF10, KLF11, KLF12, KLF15, KLF17, KLF3, KLF4, KLF5, KLF8, KLHDC2, KLHDC4,
KLHDC7A, KLHL1, KLHL10, KLHL11, KLHL12, KLHL13, KLHL14, KLHL15, KLHL18, KLHL2, KLHL20, KLHL22, KLHL23, KLHL24, KLHL25, KLHL26, KLHL27, KLHL28, KLHL29, KLHL3, KLHL31, KLHL32, KLHL34, KLHL36, KLHL38,
KLHL4, KLHL40, KLHL42, KLHL5, KLHL6, KLHL7, KLHL8, KLHL9, KLK10, KLK13, KLK15, KLK3, KLK4, KLK5, KLK6, KLK7, KLK8, KLKB1, KLRB1, KLRC2, KMO, KMT2A, KMT2C, KMT2D, KMT2E,
KMT5B, KNDC1, KNG1, KNL1, KNOP1, KNTC1, KPNA1, KPNA2, KPNA3, KPNA4, KPNA5, KPNA6, KPNA7, KPNB1, KPRP, KRABD3, KRAS, KREMEN1, KRI1, KRIT1, KRR1, KRT1, KRT10-AS1, KRT12, KRT13,
KRT14, KRT15, KRT17, KRT19, KRT2, KRT20, KRT222, KRT23, KRT24, KRT25, KRT26, KRT27, KRT28, KRT3, KRT31, KRT32, KRT33A, KRT33B, KRT35, KRT37, KRT38, KRT4, KRT40, KRT5, KRT6A,
KRT6B, KRT6C, KRT71, KRT72, KRT73, KRT74, KRT75, KRT76, KRT78, KRT79, KRT8, KRT81, KRT82, KRT84, KRT85, KRT9, KRTAP1-5, KRTAP10-4, KRTAP10-6, KRTAP10-8, KRTAP11-1, KRTAP13-1, KRTAP13-4, KRTAP15-1, KRTAP19-1,
KRTAP24-1, KRTAP26-1, KRTAP27-1, KRTAP4-11, KRTAP4-2, KRTAP4-3, KRTAP4-6, KRTAP4-7, KRTAP4-8, KRTAP4-9, KRTAP5-4, KRTAP5-5, KRTAP6-2, KRTAP9-4, KSR1, KSR2, KTI12, KTN1, KYAT1, KYAT3, KYNU, L1CAM, L1TD1, L2HGDH, L3MBTL1,
L3MBTL2, L3MBTL3, L3MBTL4, LACTB, LAD1, LAIR1, LAMA1, LAMA2, LAMA3, LAMA4, LAMA5, LAMB1, LAMB2, LAMB3, LAMB4, LAMC1, LAMC2, LAMC3, LAMP2, LAMP3, LAMP5, LAMTOR5, LANCL1, LANCL2, LAP3,
LARGE1, LARGE2, LARP1, LARP1B, LARP4, LARP4B, LARP6, LARP7, LARS1, LARS2, LAS1L, LAT2, LATS1, LATS2, LAX1, LAYN, LBP, LBR, LCA5, LCA5L, LCAT, LCE1A, LCE1B, LCE1F, LCK,
LCLAT1, LCMT2, LCOR, LCORL, LCP1, LCP2, LCT, LCTL, LDAH, LDB1, LDB2, LDB3, LDHA, LDHAL6A, LDHB, LDLR, LDLRAD3, LDLRAD4, LEF1, LEMD3, LENG1, LENG8, LENG9, LEO1, LEPR,
LETMD1, LGALS12, LGALS14, LGALS3BP, LGALS4, LGALS8, LGI1, LGI2, LGI3, LGMN, LGR4, LGR5, LGR6, LGSN, LHCGR, LHFPL4, LHFPL5, LHFPL6, LHX1, LHX6, LHX8, LHX9, LIAT1, LIFR, LIG1,
LIG3, LIG4, LILRA1, LILRA2, LILRA3, LILRA4, LILRA5, LILRA6, LILRB1, LILRB2, LILRB3, LILRB4, LILRB5, LIMA1, LIMCH1, LIMD1, LIMK1, LIMK2, LIN54, LIN7A, LIN9, LINC01599, LINGO1, LINGO2, LINGO4,
LINS1, LIPC, LIPE, LIPG, LIPH, LIPI, LIPJ, LLGL1, LLGL2, LMAN1, LMAN1L, LMAN2, LMBR1, LMBRD1, LMBRD2, LMCD1, LMF2, LMLN, LMNB1, LMNTD1, LMO7, LMOD1, LMOD2, LMOD3, LMTK1,
LMTK2, LMTK3, LMX1A, LMX1B, LNPEP, LNPK, LNX1, LNX2, LOC100507607, LOC81691, LONP1, LONP2, LONRF1, LONRF2, LONRF3, LOXHD1, LOXL2, LOXL3, LOXL4, LPA, LPAR1, LPAR2, LPAR3, LPAR4, LPAR6,
LPCAT1, LPCAT2, LPCAT3, LPCAT4, LPIN1, LPIN2, LPIN3, LPL, LPO, LPP, LRATD2, LRBA, LRCH1, LRCH2, LRCH3, LRCH4, LRFN1, LRFN2, LRFN5, LRGUK, LRIF1, LRIG2, LRIG3, LRIT1, LRIT2,
LRIT3, LRP1, LRP10, LRP11, LRP12, LRP1B, LRP2, LRP2BP, LRP4, LRP5, LRP6, LRP8, LRPAP1, LRPPRC, LRR1, LRRC1, LRRC10, LRRC14, LRRC15, LRRC17, LRRC18, LRRC27, LRRC28, LRRC30, LRRC31,
LRRC32, LRRC36, LRRC37A3, LRRC37B, LRRC3B, LRRC4, LRRC40, LRRC41, LRRC43, LRRC46, LRRC47, LRRC49, LRRC4B, LRRC4C, LRRC52, LRRC55, LRRC59, LRRC66, LRRC7, LRRC71, LRRC74A, LRRC8A, LRRC8B, LRRC8C, LRRC8D,
LRRC8E, LRRCC1, LRRD1, LRRFIP1, LRRFIP2, LRRIQ1, LRRIQ3, LRRIQ4, LRRK1, LRRK2, LRRN1, LRRN2, LRRN3, LRRN4, LRRTM1, LRRTM2, LRRTM3, LRRTM4, LRSAM1, LRTM1, LRTM2, LRTM3, LRWD1, LSAMP, LSG1,
LSM11, LSM14A, LSR, LSS, LTA4H, LTBP1, LTBP2, LTBP3, LTBP4, LTBR, LTF, LTK, LTN1, LTV1, LUC7L2, LUM, LURAP1L, LUZP1, LUZP2, LUZP4, LVRN, LY75, LY9, LYAR, LYG1,
LYN, LYST, LZTR1, LZTS1, LZTS2, LZTS3, M1AP, MAB21L1, MAB21L2, MACC1, MACF1, MACIR, MACO1, MACROD2, MACROH2A2, MADCAM1, MADD, MAEA, MAEL, MAG, MAGEA1, MAGEA10, MAGEA11, MAGEA12, MAGEA4,
MAGEA6, MAGEA8, MAGEB1, MAGEB10, MAGEB18, MAGEB2, MAGEB3, MAGEB4, MAGEB6, MAGEC1, MAGEC2, MAGEC3, MAGED1, MAGED2, MAGEE1, MAGEE2, MAGI1, MAGI2, MAGI3, MAK, MALRD1, MALT1, MAMDC2, MAMDC4, MAML1,
MAML2, MAML3, MAMLD1, MAN1A1, MAN1A2, MAN1C1, MAN2A1, MAN2A2, MAN2B1, MAN2B2, MAN2C1, MANBA, MANEA, MANSC1, MAOA, MAOB, MAP10, MAP1A, MAP1B, MAP1LC3B, MAP1S, MAP2, MAP2K1, MAP2K2, MAP2K3,
MAP2K4, MAP2K5, MAP2K6, MAP2K7, MAP3K1, MAP3K10, MAP3K11, MAP3K12, MAP3K13, MAP3K19, MAP3K2, MAP3K20, MAP3K21, MAP3K3, MAP3K4, MAP3K5, MAP3K6, MAP3K7, MAP3K8, MAP3K9, MAP4, MAP4K1, MAP4K2, MAP4K3, MAP4K5,
MAP6, MAP7, MAP7D1, MAP7D2, MAP9, MAPK1, MAPK10, MAPK13, MAPK14, MAPK4, MAPK6, MAPK7, MAPK8, MAPK8IP1, MAPK8IP2, MAPK8IP3, MAPK9, MAPKAP1, MAPKAPK2, MAPKAPK3, MAPKBP1, MAPT, MARCHF1, MARCHF10, MARCHF4,
MARCHF5, MARCHF6, MARCHF7, MARCHF8, MARCO, MARF1, MARK1, MARK2, MARK3, MARK4, MARS1, MARS2, MARVELD2, MARVELD3, MAS1, MAS1L, MASP1, MASP2, MAST1, MAST2, MAST4, MASTL, MAT2B, MATCAP1, MATCAP2,
MATK, MATN2, MATN3, MATN4, MATR3, MAX, MAZ, MB21D2, MBD1, MBD2, MBD3L1, MBD4, MBD5, MBD6, MBIP, MBLAC1, MBNL1, MBNL2, MBNL3, MBOAT1, MBOAT2, MBOAT7, MBP, MBTPS1, MC2R,
MC4R, MC5R, MCAM, MCAT, MCC, MCCC1, MCCC2, MCF2, MCF2L, MCF2L2, MCHR1, MCHR2, MCM10, MCM2, MCM3, MCM3AP, MCM4, MCM5, MCM6, MCM7, MCM8, MCM9, MCMBP, MCMDC2, MCOLN2,
MCOLN3, MCPH1, MCRS1, MCTP1, MCTP2, MCU, MDC1, MDFIC, MDGA1, MDGA2, MDH1, MDH1B, MDH2, MDM2, MDM4, MDN1, ME1, ME2, ME3, MEAF6, MEAK7, MECOM, MECP2, MECR, MED1,
MED12, MED12L, MED13, MED13L, MED14, MED15, MED16, MED17, MED23, MED24, MED25, MED28, MEF2A, MEF2C, MEF2D, MEFV, MEGF10, MEGF11, MEGF6, MEGF8, MEGF9, MEI1, MEIOC, MEIS1, MEIS2,
MEIS3, MELK, MELTF, MEN1, MEOX1, MEP1A, MEP1B, MEPCE, MEPE, MESD, MET, METAP1, METAP2, METTL13, METTL14, METTL15, METTL16, METTL17, METTL21A, METTL21C, METTL25, METTL25B, METTL2A, METTL3, METTL6,
MEX3C, MFAP1, MFAP3, MFAP3L, MFF, MFGE8, MFHAS1, MFN1, MFN2, MFRP, MFSD11, MFSD2A, MFSD6, MFSD6L, MFSD8, MGAM, MGAT1, MGAT2, MGAT3, MGAT4B, MGAT4C, MGAT5, MGAT5B, MGRN1, MGST1,
MIA2, MIA3, MIB1, MIB2, MICA, MICAL1, MICAL2, MICAL3, MICALL1, MICALL2, MICU2, MICU3, MID1, MIDEAS, MIDN, MIEF1, MIER1, MIER2, MIER3, MIGA1, MIGA2, MIMS1, MINAR1, MINDY1, MINDY2,
MINDY3, MINDY4, MINK1, MIOS, MIP, MIPEP, MIPOL1, MIS18BP1, MISP, MITF, MKI67, MKKS, MKLN1, MKNK1, MKNK2, MKRN1, MKRN2, MKRN3, MKS1, MKX, MLC1, MLEC, MLF1, MLH1, MLH3,
MLIP, MLKL, MLL4, MLLT1, MLLT10, MLLT3, MLLT6, MLPH, MLXIP, MLXIPL, MLYCD, MMAA, MMAB, MMACHC, MMD, MMD2, MME, MMEL1, MMP1, MMP10, MMP11, MMP13, MMP14, MMP15, MMP16,
MMP17, MMP19, MMP2, MMP20, MMP21, MMP24, MMP25, MMP26, MMP27, MMP3, MMP8, MMP9, MMRN1, MMRN2, MMS19, MMS22L, MMUT, MN1, MNDA, MNMIP1, MNS1, MOAP1, MOCOS, MOCS1, MOG,
MOGAT2, MOGAT3, MOGS, MOK, MON1A, MON1B, MON2, MORC1, MORC2, MORC3, MORC4, MORN1, MOS, MOSPD2, MOSPD3, MOV10, MOV10L1, MOXD1, MPDZ, MPEG1, MPHOSPH10, MPHOSPH9, MPL, MPND, MPO,
MPP1, MPP2, MPP3, MPP4, MPP7, MPPED2, MPRIP, MPZL1, MRAP2, MRAS, MRC2, MRE11, MRGPRD, MRGPRE, MRGPRX1, MRGPRX3, MRGPRX4, MRNIP, MROH1, MROH2B, MROH7, MROH8, MROH9, MRPL1, MRPL2,
MRPL3, MRPL30, MRPL35, MRPL39, MRPL44, MRPL45, MRPL47, MRPS22, MRPS27, MRPS30, MRPS35, MRPS9, MRS2, MRTFA, MRTFB, MRTO4, MS4A1, MS4A12, MS4A14, MS4A2, MS4A3, MS4A4A, MS4A5, MS4A6A, MS4A7,
MS4A8, MSANTD3, MSANTD4, MSC, MSH2, MSH3, MSH4, MSH5, MSH6, MSI1, MSI2, MSL1, MSL2, MSL3, MSLN, MSLNL, MSMO1, MSN, MSR1, MSRB3, MST1, MST1L, MST1R, MSTN, MSX1,
MT-ATP6, MT-CO3, MT-ND1, MT-ND5, MT-ND6, MTA1, MTA2, MTBP, MTCH2, MTCL1, MTCL2, MTCL3, MTDH, MTERF1, MTERF2, MTERF3, MTERF4, MTF1, MTF2, MTFMT, MTFR1, MTFR2, MTG2, MTHFD1, MTHFD1L

Gene set: Carcinoma
